STXBP6 (Homo sapiens): relations recorded in curated interaction databases

STXBP6 interacts with ALS2 (IntAct/BioGRID) [PMID 28514442, 33961781]; ATG7 (IntAct/BioGRID) [PMID 28514442, 33961781]; BMP2K (IntAct) [PMID 35452674]; CDH1 (BioGRID) [PMID 25468996]; HRAS (IntAct/BioGRID) [PMID 30194290]; KRAS (IntAct/BioGRID) [PMID 30194290, 30639242]; NAPA (IntAct/BioGRID) [PMID 28514442, 33961781]; NAPG (IntAct/BioGRID) [PMID 28514442, 33961781]; NRAS (IntAct) [PMID 30194290]; SNAP23 (IntAct/BioGRID) [PMID 28514442, 33961781]; SNAP25 (HPRD) [PMID 12145319]; SNAP29 (BioGRID) [PMID 33961781]; STX10 (BioGRID) [PMID 33961781]; STX12 (IntAct/BioGRID) [PMID 28514442, 33961781]; STX1A (IntAct/BioGRID/HPRD) [PMID 12145319, 28514442, 33961781]; STX3 (IntAct/BioGRID) [PMID 28514442, 33961781]; STX4 (IntAct/BioGRID/HPRD) [PMID 12145319, 28514442, 33961781]; STX6 (IntAct/BioGRID) [PMID 28514442, 33961781]; STX7 (IntAct/BioGRID) [PMID 28514442, 33961781]; STX8 (IntAct/BioGRID) [PMID 28514442, 33961781]; VTI1B (IntAct/BioGRID) [PMID 28514442, 33961781]; XPNPEP1 (BioGRID) [PMID 33961781].